ZNF319 (zinc finger protein 319)
Homo sapiens, ChEA3 tissue library, fibroblast

Content: genes co-expressed with the factor in samples of this tissue

Co-expressed genes (300):
RP11-287J9.1 AC002429.4 PGBD4P4 OR1X1P BNIP3P36 CLPTM1 GRINA DVL3 ATN1 PLXNB2 PEG3 SCAF1 ZDHHC5 WIZ MGRN1 OR9H1 SLC9A1 MINK1 CIC WDTC1 RAI1 ZNF865 GNA11 GNB1 SEC16A
CLSTN1 TFE3 LAMP1 CDC42BPB CEP170B PACS1 AP2A1 ARHGAP23 MGAT4B MLLT1 TMEM184B BCL9L PPP1R18 SELENON RAB11FIP5 PRKACA PPP6R1 KIRREL1 NFE2L1 ANKRD52 ABCA2 NDST1 ERF LASP1 ABL1
SLC38A10 FBRS SMG6 MED15 LRP10 MAP7D1 SLC4A2 GSK3A INPPL1 ZC3H7B ZBTB7B SRCAP EXOC7 ZMIZ2 CIZ1 TIMP2 FURIN GPR107 PPP1R9B MAPKAPK2 GBF1 RAB5C RGP1 GNAI2 MEGF8
PIP5K1C SUPT6H INF2 SKI LMF2 RAPGEF1 MEF2D PIEZO1 RAB11FIP3 PLEKHM2 RPTOR ZDHHC8 ABR FKBP10 ARHGDIA MBOAT7 GNB2 CHTF8 ATXN2L HNRNPUL2-BSCL2 ATXN7L3 NCOR2 CHPF2 CD81 GNAS
ZFAND3 RIN3 RIPOR1 CDC42EP1 KMT2D NUCB1 MAST2 NLGN2 ZSWIM8 SYDE1 TSC22D4 NOMO1 MYO1C SRC TMEM63B ECE1 CTIF ADD1 BAG6 PLXNA1 POFUT2 SLC41A1 RXRB DNAJB2 UBE2Z
GNA12 CRTC2 TNRC18 PPP1R12C SDF4 ADCY6 AP2A2 ZBTB4 PRRC2A GPC1 CTDSP1 GANAB CTDNEP1 TBC1D9B DAB2IP BLTP2 USF2 UPF1 DLST PPDPF ACTN4 TAOK2 NIBAN2 SEC61A1 BTBD2
ADAM15 TESK1 TTYH3 ANAPC2 PI4KA ZER1 USP20 POLR2A FLNA UBA1 TRAPPC9 PLXND1 MARK4 SAMD4B TMEM240 AGPAT1 LRP1 MED12 ZNF777 BCAR1 TMEM250 RCC2P4 ARHGEF2 EVI5L SLC12A4
EHBP1L1 RARA CSNK1D SYVN1 PKD1 TMEM259 SCYL1 GALNT2 AKT1 PGAP6 MRC2 MRAS ISY1-RAB43 TLN1 CHPF MPRIP DLGAP4 ATP2A2 ARHGAP35 ERGIC1 DAG1 PLBD2 SMCR8 CNOT12 INTS1
DLG4 REPIN1 MAP4 FZR1 ATRN CTSZ ZBTB22 ZNF512B P4HB APP PIK3R2 GDI1 ULK1 MYH9 ZNF592 PIP4K2B SYMPK AKT1S1 KLF16 CLIP2 FAM168B RAB35 NOMO2 PNPLA6 SLC2A4RG
ZMIZ1 MICALL1 PCNX3 STIM1 TRIM8 OCRL LTBP3 SRRM2 TLE5 LZTS2 TMEM214 SORBS3 ARHGEF11 CARM1 FLII RUSC2 TGFB1 PRR12 PPARD MAN2B2 TOM1L2 IGF2R TBKBP1 ANXA6 CD99L2
GIPC1 TRAF7 PRKCSH PTPA CDIPT LZTR1 CANT1 LAMB2 ABCD1 CTD-2218K11.3 SCRIB DAPK3 EHD2 UBAP2L MAN2B1 PLEC MYO9B TNPO2 RRBP1 PRPF8 SNX33 IRAK1 CPSF7 RING1 AP2B1
C15orf62 TSPAN17 MFN2 EIF4G1 NCKAP5L NSMF IQSEC1 EMILIN1 GRK2 MOGS PHF1 TNK2 PIP5K1A LRP5 TGOLN2 PEA15 HSPG2 ATF6B REXO1 ADGRA2 FOXP4 DCTN1 PYGO2 NUTM2A UBTF
